Organism: Drosophila melanogaster
Source: Alliance of Genome Resources disease annotations
Evidence codes: IEA electronic annotation

Associated genes (1):
- ND-13A (NADH dehydrogenase (ubiquinone) 13 kDa A subunit): implicated via orthology, IEA based on NDUFS6 (Hsa)

Disease: nuclear type mitochondrial complex I deficiency 9
A nuclear type mitochondrial complex I deficiency that has material basis in homozygous or compound heterozygous mutation in the NDUFS6 gene on chromosome 5p15.33.
Identifier: DOID:0112073
Synonyms: MC1DN9; NDUFS6-RELATED CONDITION
Parent terms: is a autosomal recessive disease; is a nuclear type mitochondrial complex I deficiency
